Organism: Homo sapiens
Source: Gene Ontology annotations
Aspect: cellular component
Evidence codes: IC inferred by curator; IDA direct assay; NAS non-traceable author statement; TAS traceable author statement

Genes annotated directly (9):
- ARAP1 (ArfGAP with RhoGAP domain, ankyrin repeat and PH domain 1): located in, IDA PMID:18939958
- IRAK4 (interleukin 1 receptor associated kinase 4): is active in, IC PMID:20485341
- JAK2 (Janus kinase 2): is active in, IDA PMID:8007942
- JAK3 (Janus kinase 3): is active in, IC PMID:7973658
- MYD88 (MYD88 innate immune signal transduction adaptor): is active in, IDA PMID:9430229
- NOD2 (nucleotide binding oligomerization domain containing 2): is active in, IDA PMID:17355968; IDA PMID:34293401
- PPP3CA (protein phosphatase 3 catalytic subunit alpha): located in, IC PMID:15955804
- TOLLIP (toll interacting protein): is active in, IC PMID:10854325
- TYK2 (tyrosine kinase 2): is active in, TAS PMID:34813358

Complexes and other annotated entities (6):
- Classical and lectin pathway C3 convertase complex C4b2a-A: located in, NAS PMID:19783065
- Alternative pathway C3 convertase complex C3bBb: located in, NAS PMID:27031863
- Classical and lectin pathway C5 convertase complex C4b2a3b-B: located in, NAS PMID:6906228
- Alternative pathway solid-phase C5 convertase complex C3bBbC3b: located in, NAS PMID:27031863
- Classical and lectin pathway C3 convertase complex C4b2a-B: located in, NAS PMID:19783065
- Classical and lectin pathway C5 convertase complex C4b2a3b-A: located in, NAS PMID:6906228

Further genes annotated to more specific terms (95):
- AP2B1 (adaptor related protein complex 2 subunit beta 1)
- AP2M1 (adaptor related protein complex 2 subunit mu 1)
- APC (APC regulator of Wnt signaling pathway)
- APC2 (APC regulator of Wnt signaling pathway 2)
- C1QA (complement C1q A chain)
- C1QB (complement C1q B chain)
- C1QC (complement C1q C chain)
- CARMIL2 (capping protein regulator and myosin 1 linker 2)
- CDH1 (cadherin 1)
- CDH10 (cadherin 10)
- CDH11 (cadherin 11)
- CDH12 (cadherin 12)
- CDH13 (cadherin 13)
- CDH15 (cadherin 15)
- CDH17 (cadherin 17)
- CDH18 (cadherin 18)
- CDH19 (cadherin 19)
- CDH2 (cadherin 2)
- CDH20 (cadherin 20)
- CDH22 (cadherin 22)
- CDH23 (cadherin related 23)
- CDH24 (cadherin 24)
- CDH26 (cadherin 26)
- CDH3 (cadherin 3)
- CDH4 (cadherin 4)
- CDH5 (cadherin 5)
- CDH6 (cadherin 6)
- CDH7 (cadherin 7)
- CDH8 (cadherin 8)
- CDH9 (cadherin 9)
- CDHR3 (cadherin related family member 3)
- CNKSR2 (connector enhancer of kinase suppressor of Ras 2)
- CNR2 (cannabinoid receptor 2)
- CRKL (CRK like proto-oncogene, adaptor protein)
- CTNNA1 (catenin alpha 1)
- CTNNA2 (catenin alpha 2)
- CTNNB1 (catenin beta 1)
- CTNND1 (catenin delta 1)
- CUBN (cubilin)
- DCHS1 (dachsous cadherin-related 1)
- DNAJC6 (DnaJ heat shock protein family (Hsp40) member C6)
- FARP1 (FERM, ARH/RhoGEF and pleckstrin domain protein 1)
- FGF22 (fibroblast growth factor 22)
- GNA11 (G protein subunit alpha 11)
- GNA12 (G protein subunit alpha 12)
- GNA13 (G protein subunit alpha 13)
- GNA14 (G protein subunit alpha 14)
- GNA15 (G protein subunit alpha 15)
- GNAI1 (G protein subunit alpha i1)
- GNAI2 (G protein subunit alpha i2)
- GNAI3 (G protein subunit alpha i3)
- GNAL (G protein subunit alpha L)
- GNAO1 (G protein subunit alpha o1)
- GNAQ (G protein subunit alpha q)
- GNAS (GNAS complex locus)
- GNAT1 (G protein subunit alpha transducin 1)
- GNAT2 (G protein subunit alpha transducin 2)
- GNAT3 (G protein subunit alpha transducin 3)
- GNAZ (G protein subunit alpha z)
- GNB1 (G protein subunit beta 1)
- GNB2 (G protein subunit beta 2)
- GNB3 (G protein subunit beta 3)
- GNB4 (G protein subunit beta 4)
- GNB5 (G protein subunit beta 5)
- GNG10 (G protein subunit gamma 10)
- GNG11 (G protein subunit gamma 11)
- GNG12 (G protein subunit gamma 12)
- GNG13 (G protein subunit gamma 13)
- GNG14 (G protein subunit gamma 14)
- GNG2 (G protein subunit gamma 2)
- GNG3 (G protein subunit gamma 3)
- GNG4 (G protein subunit gamma 4)
- GNG5 (G protein subunit gamma 5)
- GNG5B (G protein subunit gamma 5B)
- GNG7 (G protein subunit gamma 7)
- GNG8 (G protein subunit gamma 8)
- GNGT1 (G protein subunit gamma transducin 1)
- GNGT2 (G protein subunit gamma transducin 2)
- GPR88 (G protein-coupled receptor 88)
- JAK1 (Janus kinase 1)
- JUP (junction plakoglobin)
- MCF2L (MCF.2 cell line derived transforming sequence like)
- PCSK9 (proprotein convertase subtilisin/kexin type 9)
- PICALM (phosphatidylinositol binding clathrin assembly protein)
- PLEKHA4 (pleckstrin homology domain containing A4)
- PPP1R9B (protein phosphatase 1 regulatory subunit 9B)
- RNF10 (ring finger protein 10)
- RYR2 (ryanodine receptor 2)
- SARM1 (sterile alpha and TIR motif containing 1)
- SNAP91 (synaptosome associated protein 91)
- TGM3 (transglutaminase 3)
- TIRAP (TIR domain containing adaptor protein)
- TRAF3IP2 (TRAF3 interacting protein 2)
- TRAF6 (TNF receptor associated factor 6)
- VWC2 (von Willebrand factor C domain containing 2)

GO term: extrinsic component of plasma membrane
The component of a plasma membrane consisting of gene products and protein complexes that are loosely bound to one of its surfaces, but not integrated into the hydrophobic region.
Identifier: GO:0019897
Synonyms: extrinsic to plasma membrane; peripheral plasma membrane protein
Parent terms: is a extrinsic component of membrane; part of plasma membrane
Child terms with annotated genes: catenin complex (31); extrinsic component of external side of plasma membrane (2); extrinsic component of cytoplasmic side of plasma membrane (50); extrinsic component of synaptic membrane (17)
